XX males
Homo sapiens, DisGeNET, all sources

UMLS: C0432475
Class: Disease or Syndrome

Score 0.3 or more (4):
- SOX3 (SRY-box transcription factor 3)
- SOX9 (SRY-box transcription factor 9)
- NR0B1 (nuclear receptor subfamily 0 group B member 1)
- NR5A1 (nuclear receptor subfamily 5 group A member 1)

Score 0.1 to 0.3 (1):
- SRY (sex determining region Y)

Score below 0.1, mostly text-mined (27):
- CD99 (CD99 molecule (Xg blood group))
- STS (steroid sulfatase)
- PRKY (protein kinase Y-linked (pseudogene))
- ZFY (zinc finger protein Y-linked)
- AGT (angiotensinogen)
- AMH (anti-Mullerian hormone)
- AR (androgen receptor)
- FOXL2 (forkhead box L2)
- CD38 (CD38 molecule)
- F2R (coagulation factor II thrombin receptor)
- FSHR (follicle stimulating hormone receptor)
- GATA4 (GATA binding protein 4)
- GJB2 (gap junction protein beta 2)
- KLKB1 (kallikrein B1)
- PRKX (protein kinase cAMP-dependent X-linked catalytic subunit)
- SMS (spermine synthase)
- XIST (X inactive specific transcript)
- UBL4A (ubiquitin like 4A)
- NR1I2 (nuclear receptor subfamily 1 group I member 2)
- WDHD1 (WD repeat and HMG-box DNA binding protein 1)
- SLC4A10 (solute carrier family 4 member 10)
- SLC52A2 (solute carrier family 52 member 2)
- LYPD6 (LY6/PLAUR domain containing 6)
- RSS
- PWAR1 (Prader Willi/Angelman region RNA 1)
- RSPO1 (R-spondin 1)
- RSPO4 (R-spondin 4)
